Organism: Homo sapiens
Source: miEAA, miRTarBase mature

microRNAs (70):
- hsa-miR-1270
- hsa-miR-1273h-5p
- hsa-miR-1295b-3p
- hsa-miR-1303
- hsa-miR-130b-3p
- hsa-miR-132-3p
- hsa-miR-149-3p
- hsa-miR-16-5p
- hsa-miR-19b-3p
- hsa-miR-224-3p
- hsa-miR-296-3p
- hsa-miR-30b-3p
- hsa-miR-30c-1-3p
- hsa-miR-30c-2-3p
- hsa-miR-3122
- hsa-miR-3160-3p
- hsa-miR-3164
- hsa-miR-32-3p
- hsa-miR-3613-3p
- hsa-miR-3665
- hsa-miR-3675-3p
- hsa-miR-3689a-3p
- hsa-miR-3689b-3p
- hsa-miR-3689c
- hsa-miR-3689d
- hsa-miR-374a-5p
- hsa-miR-374b-5p
- hsa-miR-383-3p
- hsa-miR-3913-5p
- hsa-miR-4487
- hsa-miR-450a-1-3p
- hsa-miR-455-3p
- hsa-miR-4662a-5p
- hsa-miR-4676-5p
- hsa-miR-4683
- hsa-miR-4684-5p
- hsa-miR-4717-5p
- hsa-miR-4719
- hsa-miR-4728-5p
- hsa-miR-4736
- hsa-miR-4747-3p
- hsa-miR-5186
- hsa-miR-522-3p
- hsa-miR-548c-3p
- hsa-miR-558
- hsa-miR-5694
- hsa-miR-575
- hsa-miR-603
- hsa-miR-6134
- hsa-miR-620
- hsa-miR-6499-3p
- hsa-miR-6513-5p
- hsa-miR-6516-5p
- hsa-miR-665
- hsa-miR-6771-3p
- hsa-miR-6779-5p
- hsa-miR-6780a-5p
- hsa-miR-6785-5p
- hsa-miR-6788-5p
- hsa-miR-6799-5p
- hsa-miR-6820-3p
- hsa-miR-6840-3p
- hsa-miR-6851-5p
- hsa-miR-6858-3p
- hsa-miR-6880-5p
- hsa-miR-6883-5p
- hsa-miR-7106-5p
- hsa-miR-7977
- hsa-miR-8485
- hsa-miR-887-5p

microRNA set: FAT3
